regulation of vesicle-mediated transport (GO:0060627)
Caenorhabditis elegans, WormEnrichr library Coexpression Predicted GO Biological Process 2018

Set type: genes predicted for the term from their co-expression with genes already linked to it

Genes (200):
abts-3, acr-12, acr-19, acr-2, acy-1, acy-2, aex-3, aex-6, amt-3, ark-1, ast-1, avr-14, B0198.3, bug-1, C35D10.12, cab-1, cal-4, ccb-1, cdka-1, ceh-17, ceh-24, cha-1, che-11, che-12, che-2,
che-3, cho-1, ckk-1, ckr-2, cle-1, clip-1, cls-3, cmk-1, cpna-4, cpna-5, cwp-5, daf-19, daf-37, daf-5, dgk-1, dkf-2, dop-1, dop-2, dop-3, dop-5, dyf-2, dyn-1, eat-4, egl-2, egl-21,
egl-3, egl-36, egl-47, ehs-1, F10E7.9, F21D12.3, F54C9.7, flp-1, flp-9, fmi-1, frm-3, gar-1, gar-2, gar-3, gbb-1, gbb-2, gcy-18, gcy-23, gcy-8, glc-3, glr-1, glr-3, glr-5, gnrr-4, gpa-2,
gpa-7, gpcp-1, ida-1, ift-139, inpp-1, ins-1, irk-3, jnk-1, K11H12.9, lad-2, lgc-38, lgc-39, lgc-4, lgc-46, lgc-55, lgc-56, lgc-57, lgc-58, lim-4, lron-14, M03C11.1, madd-4, magi-1, mapk-15, marc-5,
mec-1, mec-18, mec-2, mec-3, mec-7, mec-9, mgl-3, mod-1, nca-2, ncx-4, nhr-6, nlp-14, nmr-1, npr-16, npr-17, npr-18, npr-27, npr-3, nsf-1, odr-10, osm-1, pac-1, pag-3, pde-1, pde-3,
pdfr-1, pkc-1, plc-1, plx-2, pmk-2, ptl-1, ptp-3, qui-1, rbf-1, rga-6, rgs-1, rimb-1, rpm-1, rund-1, sad-1, sbt-1, scd-2, ser-2, ser-3, snet-1, snn-1, snt-1, snt-3, snt-4, snt-7,
snx-27, sol-1, sta-1, stn-1, sulp-1, svh-5, syd-1, tag-180, tbc-16, tbc-18, tbc-8, trk-1, trp-1, trp-2, twk-17, twk-30, twk-39, twk-43, twk-7, tyra-2, tyra-3, ubc-17, ubc-21, unc-10, unc-103,
unc-104, unc-108, unc-119, unc-13, unc-14, unc-16, unc-17, unc-18, unc-2, unc-25, unc-26, unc-31, unc-36, unc-41, unc-47, unc-7, unc-73, unc-77, unc-79, unc-8, unc-80, unc-86, unc-9, zag-1, zfp-1
